Organism: Macaca mulatta
Source: Gene Ontology annotations
Aspect: molecular function
Evidence codes: IEA electronic annotation

Genes annotated directly (1):
- ALG13 (ALG13 UDP-N-acetylglucosaminyltransferase subunit): enables, IEA

GO term: N-acetylglucosaminyldiphosphodolichol N-acetylglucosaminyltransferase activity
Catalysis of the reaction: UDP-N-acetyl-D-glucosamine + N-acetyl-D-glucosaminyl-diphosphodolichol = UDP + N,N''-diacetylchitobiosyldiphosphodolichol.
Identifier: GO:0004577
Parent terms: is a acetylglucosaminyltransferase activity
